GO term: mannose-ethanolamine phosphotransferase activity
Species: Candida dubliniensis CD36
Database: Gene Ontology annotations
Description: Catalysis of the transfer of ethanolamine phosphate to a mannose residue in the GPI lipid precursor.
Identifier: GO:0051377
Synonyms: addition of ethanolamine phosphate to mannose of GPI precursor; EtN-P transferase activity
Parent terms: is a phosphotransferase activity, for other substituted phosphate groups
Aspect: molecular function
Evidence codes: IEA electronic annotation

Genes annotated directly (1):
- GPI7 (mannose-ethanolamine phosphotransferase): enables, IEA
